# HIF3A (hypoxia inducible factor 3 subunit alpha)

Organism: Homo sapiens
Source: ChEA3 tissue library, fibroblast
Content: genes co-expressed with the factor in samples of this tissue

Co-expressed genes (300):
GPLD1, CNR2, DPP6, PCDHB1, TRIM72, LLNLF-187D8.1, C16orf54, ZNF333, PDE11A, RHD, PGBD4, SULT1A1, HMGN1P14, TIPE1, SLC26A4, U2AF1L4, GPR35, LRRC37A, AMER3, MTHFD2P1, CFAP157, ZNF578, ZNF268, PPIL6, SCUBE1,
MARVELD3, XKR4, KCNMB1, RSRC1, ZNF397, ZNF652, ZSWIM1, EFR3B, SPATA4, MIA2, RBFOX3, STK31, RP5-994D16.11, TRIM41, DNASE1, KIAA1210, SUZ12P1, STRIP2, EYA1, SLC25A48, BCDIN3D, SLITRK4, ZNF320, PPM1N, PCDH17,
ARID3A, SFI1, RP11-503N18.5, MPZL3, USF1, CELF4, FBXL17, ITGAX, KCNJ3, CD3G, DAW1, TIMM50, EMX2, SPATA17, CNKSR2, BTBD7P1, ZNF66, ELAVL3, LIPH, RP11-93O17.2, PTGIR, RAB12, CCR4, CD226, LANCL3,
GDPGP1, ZDHHC15, RP11-451G4.2, RPS3AP46, RP11-113I24.1, CDKL1, LMO3, DCUN1D3, MOGAT3, MDGA2, H2BC26, CACNA1D, CACNA1A, KLHL30, LRRC4C, FGF12, MS4A2, SLC29A4, AC083899.1, NIFKP4, AC000367.1, ZNF891, LTB4R, FGF8, SHOX,
GJD2, GPR85, ALG14, UBTFL9, TNFRSF25, CCNC, METTL16, RAD52, KCNJ15, ANKS1B, TOX4, SIX3, ERBB3, IL5RA, PER2, PIGX, ADNP, CACNA1E, RP11-44M6.3, HAUS5, ARHGEF26, ZNF527, GPATCH2, DAAM1, GRM3,
RP1-34L19.1, AC091493.1, PCDH9, KXD1, ZNF414, CELF5, MON1B, GCM1, SYT14, ANKRD13D, LYPD4, PTAFR, FBXO48, TTC39C, FGF18, EMP2, MYH7B, RP11-43P5.1, ZNF280B, LGI1, ERCC4, RSKR, ZNF506, ZNF70, FMR1,
SLITRK5, SCYL3, HTATSF1P1, FAM184B, ANKS4B, ZNF546, SHROOM1, MS4A10, ZNG1E, HNRNPA1P54, PRCP, RAD51C, TNFRSF13C, VAMP2, PRRT2, PPARA, DLX6, RBM22P2, MYOG, DOK2, RP11-473P24.2, TIAL1, RRN3P3, SERAC1, POU2F3,
STARD9, EFCAB11, ABC7-42418200C9.1, TNIP3, RP11-334E6.2, NEUROD1, SLC3A1, GPR83, ADH6, ZNF100, HOOK2, SENP2, CCDC180, FAM124A, SRGAP2B, CTD-2062F14.2, FFAR2, ZBTB20, BPNT1, RGS9, BTN3A2, C10orf67, SP110, GPALPP1, SRCIN1,
RP11-111M22.2, PEAK3, DNMT3A, PDGFA, RP11-38O23.4, PIAS2, CAMK2B, ACSF3, ZYG11A, HNRNPA1P40, ZC2HC1C, ZNF26, RPGRIP1, FAR2P1, HOMER2, PAX5, RPS6KA6, RAB2B, SDC3, FAM110B, MIX23, GRIN2A, NPFFR1, TCEANC, ZNF200,
ICA1L, COMMD4, MIR1915HG, FILIP1, RNF122, PLD5, NMD3, KLLN, PAK3, AFMID, CADPS, SYT12, FAM234B, ZNF570, CRPPA, ZBTB25, RNASEH2B, NOX4, ZNF483, MRPS23, PCNX2, MEIOC, FAM76A, SRSF4, RP11-354K4.1,
NEK5, NOG, TRPM4, ELAPOR1, SKIDA1, OPRK1, CICP27, WNT3, STAG2, PDZD7, TRIM38, MAFF, SLC35F1, KLHL33, MMACHC, CTSLP2, C6orf132, HINT3, ABCD4, CCNDBP1, MSX1, PCDHGB6, DCLRE1C, CEP152, AC074141.3,
SAMD12, SLC36A2, DR1, COL19A1, NPAS3, SH2D3A, METTL2A, FOXP2, RP11-350G24.2, RREB1, BTBD9, ZNF778, SLC16A10, CEBPZOS, AC073055.2, ASRGL1, KHDRBS2, KB-1980E6.2, FOXB1, PRRG3, ZNF688, CHST5, CARD8, HEPACAM, CDC42SE2
